Gene set: HS695T SKIN TenPx05
Species: Homo sapiens
Database: Enrichr library CCLE Proteomics 2020
Set type: proteins with high abundance in a cell line or tissue by mass spectrometry
Resource: https://portals.broadinstitute.org/ccle

Genes (235):
ABCB11, ABHD2, ABTB2, ABTB3, ACADL, ACTN2, ADAM12, ADAMTS5, ADARB1, ADNP2, AFAP1L1, ANKH, APMAP, ARAP3, ARHGEF2, ARMCX4, ARSG, ASCC2, ASPHD1, ATP8B2, BCAP29, C1QTNF6, CA5B, CADM3, CAPN8,
CASD1, CBX7, CCDC154, CCM2, CD99L2, CDK19, CDYL2, CEMIP, CFAP410, CHST6, CHSY1, CNTNAP3B, CNTRL, COL15A1, COL9A3, CORO2B, CRELD1, CRELD2, CSRP1, CTC1, CYB561, CYP11A1, CYP2J2, DAP, DCAF17,
DCX, DDX43, DDX59, DERL2, DHRS2, DHX40, DNAJB5, DNASE1L1, DOCK3, DOCK4, DPY19L1, EBF1, EHD3, ENDOV, EPHB3, ERAP1, EYA4, FGFR1, GFRA2, GLI3, GNE, GPCPD1, GRK5, GSTT2, GUCY2C,
H1-0, H1-10, H2AC18, HEG1, HERPUD1, HLA-DMA, HMCN1, HOXB4, HSPA5, HYOU1, IFT70A, IGF1R, INTS3, IQGAP3, IRAK1, ITGA10, ITGA9, ITGB5, ITIH5, KBTBD2, KCNN4, KLHL14, KNTC1, KRIT1, LAMB1,
LAMC1, LIMS2, LIPC, LIPE, LMAN2, LMBR1, LOXL3, LOXL4, LRRC4B, LRRC58, MAGEA3, MAGEC2, MALT1, MARVELD1, MCM5, MED11, MED7, MEGF10, MIA, MICAL2, MINDY4, MLEC, MOGS, MORF4L1, MPZ,
MRGBP, MRM2, MUC2, MUC5B, MUM1, MYH4, MYLK3, NCCRP1, NF2, NIN, NLRP1, NME1, NPHP3, NPHP4, NPL, NRP1, ORC6, P3H3, P3H4, PAM, PDIA4, PDP2, PDZRN3, PEG3, PGAP1,
PGM5, PIGQ, PIK3R3, PITPNM2, PLXNB3, POT1, POU4F1, PPP4R3A, PREX1, PRR14, PXYLP1, RAPGEF3, RCN3, RELL1, RFWD3, RFX5, RGL3, RGS1, RIN2, RNF17, RPS25, RTL1, RTTN, S100A3, S100A4,
S100B, SAGE1, SBF1, SCARF1, SCRN1, SDC3, SELENOK, SELENOM, SEMA6B, SERPINA5, SFRP1, SH2B3, SHC4, SLC14A1, SLC1A1, SLC22A9, SLC25A35, SLC35B4, SLC35G2, SLC5A3, SNX10, SPATA13, SPINK5, SPN, SRGAP2,
STAG3, STK17A, STON1, SULF2, SUSD5, SV2B, SYCP1, SYNM, SYVN1, TAF1A, TEX15, TMED4, TMEM167A, TMEM39B, TNFRSF13B, TNFRSF8, TNS2, TNS3, TOP3A, UBALD2, UGGT1, USP53, USP9Y, VCX3B, VCY,
WNK4, ZBED6, ZDHHC14, ZNF496, ZNF532, ZNF597, ZNF655, ZNF7, ZNF70, ZW10
